Gene set: PMC11019011__F3
Species: Homo sapiens
Database: Harmonizome dataset PFOCR Pathway Figure Associations 2024
Description: Traditional Chinese medicine in osteoporosis: from pathogenesis to potential activity (Pathway Figure Optical Character Recognition, )
Study: PMC11019011
Link: https://pfocr.wikipathways.org/figures/PMC11019011__F3.html
Set type: pathway
Association: protein-pathway associations extracted from figures in published literature
Measurement: association by literature curation

Genes (10):
- AXIN1 (axin 1)
- AXIN2 (axin 2)
- CTNNB1 (catenin beta 1)
- DACT1 (dishevelled binding antagonist of beta catenin 1)
- DNMT3B (DNA methyltransferase 3 beta)
- IGF1 (insulin like growth factor 1)
- IL18 (interleukin 18)
- IL6 (interleukin 6)
- RHO (rhodopsin)
- RUNX2 (RUNX family transcription factor 2)
